Relations of Homo sapiens ASPH in curated interaction databases, through Pathway Commons

ASPH interacts with ABCB6 (BioGRID) [PMID 33961781]; ACAD9 (IntAct/BioGRID) [PMID 28514442, 33961781]; AGR2 (IntAct/BioGRID) [PMID 32296183]; AGRN (BioGRID) [PMID 29872149]; ANLN (BioGRID) [PMID 31586073]; ANPEP (BioGRID) [PMID 34709727]; APP (BioGRID) [PMID 21832049]; AQP7 (IntAct) [PMID 27832861]; ATL3 (BioGRID) [PMID 26344197]; ATP1A1 (BioGRID) [PMID 35681168]; ATP1A3 (BioGRID) [PMID 33961781]; ATP2A2 (BioGRID) [PMID 31536960]; ATP5F1B (BioGRID) [PMID 31536960]; ATP6V1A (BioGRID) [PMID 31536960]; BCAP29 (BioGRID) [PMID 33961781]; BCHE (IntAct/BioGRID) [PMID 28514442, 33961781]; BCKDHA (BioGRID) [PMID 31536960]; BCKDHB (BioGRID) [PMID 31536960]; BGLAP (IntAct/BioGRID) [PMID 32296183]; BMI1 (IntAct) [PMID 34316702]; BNIP1 (IntAct/BioGRID) [PMID 28514442, 33961781]; BRD7 (BioGRID) [PMID 30940648]; C9orf78 (BioGRID) [PMID 35241646]; CALR (BioGRID) [PMID 31536960]; CALR3 (BioGRID) [PMID 34079125].
ASPH interacts with CALU (BioGRID) [PMID 34079125]; CANX (BioGRID) [PMID 31536960, 35271311]; CAVIN1 (BioGRID) [PMID 31536960]; CBL (BioGRID) [PMID 36470425]; CCDC47 (BioGRID) [PMID 35271311]; CD93 (IntAct/BioGRID) [PMID 28514442, 33961781]; CDK9 (BioGRID) [PMID 26209609]; CDS2 (BioGRID) [PMID 35271311]; CDSN (BioGRID) [PMID 32296183]; CGAS (BioGRID) [PMID 30471916]; CHRM5 (IntAct/BioGRID) [PMID 28298427]; CIT (BioGRID) [PMID 31586073]; CLEC2B (BioGRID) [PMID 33961781]; CLUAP1 (BioGRID) [PMID 29615496]; CMTM6 (BioGRID) [PMID 33961781]; COL1A1 (IntAct) [PMID 26848503]; COX7C (BioGRID) [PMID 31536960]; COX8A (BioGRID) [PMID 31536960]; CST1 (IntAct/BioGRID) [PMID 32296183]; CTBP1 (IntAct) [PMID 31041561]; CTSA (BioGRID) [PMID 32296183]; CUL3 (IntAct/BioGRID) [PMID 21145461, 35563538]; CXorf66 (IntAct/BioGRID) [PMID 32296183]; CYC1 (BioGRID) [PMID 31536960]; DCD (IntAct/BioGRID) [PMID 32296183].
ASPH interacts with DDOST (BioGRID) [PMID 35271311]; DDRGK1 (BioGRID) [PMID 32807901]; DDX24 (BioGRID) [PMID 35864588]; DEFB1 (IntAct/BioGRID) [PMID 32296183]; DHRSX (IntAct/BioGRID) [PMID 32296183]; DOT1L (BioGRID) [PMID 35850772]; DYNC1H1 (IntAct) [PMID 32814053]; DYRK1A (BioGRID) [PMID 30773093]; E2F4 (BioGRID) [PMID 35253629]; ECSIT (IntAct/BioGRID) [PMID 28514442, 33961781]; EEF2 (BioGRID) [PMID 31536960]; EFTUD2 (BioGRID) [PMID 28515276]; EI24 (BioGRID) [PMID 33961781]; EMC2 (BioGRID) [PMID 31536960]; EMC8 (BioGRID) [PMID 31536960]; ENPP6 (IntAct/BioGRID) [PMID 32296183]; EPHA1 (BioGRID) [PMID 33961781]; ESR1 (IntAct/BioGRID) [PMID 31527615, 33731348]; ESR2 (BioGRID) [PMID 29509190]; EXD2 (IntAct/BioGRID) [PMID 28514442, 33961781]; F2RL1 (BioGRID) [PMID 33961781]; FAM162A (IntAct/BioGRID) [PMID 28514442, 33961781]; FAM20C (BioGRID) [PMID 32149426]; FAM241A (BioGRID) [PMID 35271311]; FBLN5 (BioGRID) [PMID 33961781].
ASPH interacts with FBLN7 (IntAct/BioGRID) [PMID 26186194, 28514442, 33961781]; FBXO7 (BioGRID) [PMID 27503909]; FBXW7 (BioGRID) [PMID 33658012]; FDCSP (IntAct/BioGRID) [PMID 32296183]; FGFBP1 (IntAct/BioGRID) [PMID 32296183]; FKBP7 (IntAct/BioGRID) [PMID 32296183]; FTH1 (BioGRID) [PMID 31536960]; GAL (IntAct/BioGRID) [PMID 32296183]; GAST (IntAct/BioGRID) [PMID 32296183]; GET3 (IntAct/BioGRID) [PMID 25416956, 32296183]; GOLM1 (IntAct/BioGRID) [PMID 32296183]; GPR119 (IntAct/BioGRID) [PMID 32296183]; GPX7 (IntAct/BioGRID) [PMID 32296183]; GPX8 (IntAct/BioGRID) [PMID 32296183]; GRB7 (BioGRID) [PMID 34718347]; GSC2 (IntAct/BioGRID) [PMID 32296183]; GTF2E2 (BioGRID) [PMID 33961781]; GUCA2A (IntAct/BioGRID) [PMID 32296183]; H1-2 (IntAct/BioGRID) [PMID 30021884]; H4C1 (BioGRID) [PMID 30804502]; H4C11 (BioGRID) [PMID 30804502]; H4C12 (BioGRID) [PMID 30804502]; H4C13 (BioGRID) [PMID 30804502]; H4C14 (BioGRID) [PMID 30804502]; H4C15 (BioGRID) [PMID 30804502].
ASPH interacts with H4C16 (BioGRID) [PMID 30804502]; H4C2 (BioGRID) [PMID 30804502]; H4C3 (BioGRID) [PMID 30804502]; H4C4 (BioGRID) [PMID 30804502]; H4C5 (BioGRID) [PMID 30804502]; H4C6 (BioGRID) [PMID 30804502]; H4C8 (BioGRID) [PMID 30804502]; H4C9 (BioGRID) [PMID 30804502]; HADHA (BioGRID) [PMID 31536960]; HADHB (BioGRID) [PMID 31536960]; HEATR6 (BioGRID) [PMID 33961781]; HK1 (BioGRID) [PMID 31536960]; HLA-DRA (BioGRID) [PMID 33961781]; HLA-E (IntAct/BioGRID) [PMID 26186194, 28514442, 33961781]; HMOX2 (BioGRID) [PMID 31536960]; HNRNPL (BioGRID) [PMID 28611215]; HSCB (IntAct/BioGRID) [PMID 28380382]; HSPA5 (BioGRID) [PMID 33957083]; HTR2C (IntAct/BioGRID) [PMID 28514442]; HTT (IntAct) [PMID 17500595, 32814053]; HULC (BioGRID) [PMID 32572027]; IDS (BioGRID) [PMID 33961781]; IL21 (IntAct/BioGRID) [PMID 32296183]; INSL5 (IntAct/BioGRID) [PMID 32296183]; IQCB1 (IntAct/BioGRID) [PMID 21565611].
ASPH interacts with KCNIP1 (IntAct/BioGRID) [PMID 32296183]; KCNIP3 (IntAct/BioGRID) [PMID 32296183]; KCNIP4 (IntAct/BioGRID) [PMID 32296183]; KCNN4 (BioGRID) [PMID 33961781]; KIF23 (BioGRID) [PMID 31586073]; KLK6 (IntAct) [PMID 32814053]; LACTB (BioGRID) [PMID 31536960]; LCN2 (IntAct/BioGRID) [PMID 32296183]; LEMD2 (IntAct/BioGRID) [PMID 28514442, 33961781]; LETM1 (BioGRID) [PMID 31536960]; LINC00632 (BioGRID) [PMID 36527092]; LMBR1L (BioGRID) [PMID 31073040]; LONP1 (BioGRID) [PMID 31536960]; LRPAP1 (IntAct/BioGRID) [PMID 32296183]; LRPPRC (BioGRID) [PMID 31536960]; LRRC59 (IntAct/BioGRID) [PMID 28514442, 31536960, 34079125]; LTA (IntAct/BioGRID) [PMID 32296183]; LTBP2 (BioGRID) [PMID 33961781]; LYZL2 (IntAct/BioGRID) [PMID 28514442, 33961781]; MAP1LC3A (IntAct) [PMID 20562859]; MAP3K14 (IntAct/BioGRID) [PMID 31980649]; MAPK7 (IntAct/BioGRID) [PMID 31980649]; MCU (IntAct/BioGRID) [PMID 28514442, 33961781]; MCUB (IntAct/BioGRID) [PMID 28514442, 33961781]; MEN1 (BioGRID) [PMID 35850772].
ASPH interacts with MGME1 (BioGRID) [PMID 33961781]; MIA3 (BioGRID) [PMID 33961781]; MOB3C (BioGRID) [PMID 37536630]; MPDU1 (BioGRID) [PMID 33961781]; MRS2 (BioGRID) [PMID 33961781]; MT-CO2 (BioGRID) [PMID 31536960]; MT-ND4 (BioGRID) [PMID 33961781]; MYC (BioGRID) [PMID 29467282, 35013218]; NAPA (BioGRID) [PMID 33961781]; NDUFA8 (BioGRID) [PMID 31536960]; NDUFA9 (BioGRID) [PMID 31536960]; NDUFAF1 (IntAct/BioGRID) [PMID 28514442, 33961781]; NDUFS1 (BioGRID) [PMID 31536960]; NDUFS3 (BioGRID) [PMID 31536960]; NDUFS7 (BioGRID) [PMID 31536960]; NDUFS8 (BioGRID) [PMID 31536960]; NDUFV1 (BioGRID) [PMID 31536960]; NDUFV2 (BioGRID) [PMID 31536960]; NECTIN3 (IntAct/BioGRID) [PMID 26186194, 28514442, 33961781]; NELL2 (IntAct/BioGRID) [PMID 28514442, 33961781]; NNT (BioGRID) [PMID 31536960]; NOMO1 (BioGRID) [PMID 33961781]; NOS2 (BioGRID) [PMID 23438482]; NOTCH2 (BioGRID) [PMID 33961781]; NPC1 (BioGRID) [PMID 33144569].
ASPH interacts with NTAQ1 (IntAct/BioGRID) [PMID 28514442, 33961781]; NUCB2 (BioGRID) [PMID 32296183]; OBSL1 (BioGRID) [PMID 31343991]; OCIAD1 (IntAct/BioGRID) [PMID 32296183]; OGT (BioGRID) [PMID 32994395]; OLFM1 (IntAct/BioGRID) [PMID 26186194, 28514442, 33961781]; OST4 (BioGRID) [PMID 35271311]; P2RY6 (IntAct/BioGRID) [PMID 30833792]; P4HA1 (BioGRID) [PMID 31536960]; PAK1 (IntAct/BioGRID) [PMID 31980649]; PCSK4 (IntAct/BioGRID) [PMID 32296183]; PDGFA (IntAct/BioGRID) [PMID 32296183]; PDGFRL (IntAct/BioGRID) [PMID 24412244]; PDHA1 (BioGRID) [PMID 31536960]; PDHB (BioGRID) [PMID 31536960]; PDIA4 (BioGRID) [PMID 34079125]; PDPK1 (IntAct/BioGRID) [PMID 31980649]; PIGS (BioGRID) [PMID 33961781]; PIGU (BioGRID) [PMID 33961781]; PIP4P1 (BioGRID) [PMID 33961781]; PLAAT2 (IntAct/BioGRID) [PMID 32296183]; PLEKHA4 (BioGRID) [PMID 31091453]; PLEKHF2 (IntAct/BioGRID) [PMID 32296183]; POMK (IntAct/BioGRID) [PMID 32707033]; POR (BioGRID) [PMID 31536960].
ASPH interacts with POTEF (BioGRID) [PMID 33961781]; PRAP1 (IntAct/BioGRID) [PMID 32296183]; PRB1 (BioGRID) [PMID 32296183]; PRB2 (IntAct/BioGRID) [PMID 32296183]; PRB4 (BioGRID) [PMID 32296183]; PRH1 (BioGRID) [PMID 32296183]; PRH2 (BioGRID) [PMID 32296183]; PRKCI (IntAct/BioGRID) [PMID 31980649]; PRKCZ (IntAct/BioGRID) [PMID 31980649]; PRKN (BioGRID) [PMID 35256949]; PTCH1 (IntAct/BioGRID) [PMID 26186194, 28514442, 33961781]; PTH (IntAct/BioGRID) [PMID 32296183]; PTN (IntAct/BioGRID) [PMID 32296183]; PTPRO (BioGRID) [PMID 28675297]; RAB5A (IntAct/BioGRID) [PMID 31980649]; RAF1 (BioGRID) [PMID 36244648]; RANBP9 (BioGRID) [PMID 35833506]; RC3H1 (BioGRID) [PMID 30209976]; RC3H2 (BioGRID) [PMID 30209976]; RCN1 (IntAct/BioGRID) [PMID 32296183]; RCN2 (BioGRID) [PMID 31536960]; RELL2 (IntAct/BioGRID) [PMID 32296183]; RETREG3 (BioGRID) [PMID 33961781]; RFT1 (BioGRID) [PMID 33961781]; RHBDF2 (BioGRID) [PMID 33961781].
ASPH interacts with RNASEH1 (IntAct/BioGRID) [PMID 32296183]; RNF185 (BioGRID) [PMID 32614325, 33961781]; RNF4 (BioGRID) [PMID 29180619]; RNPS1 (BioGRID) [PMID 33961781]; RPS16 (BioGRID) [PMID 35271311]; RPS6KB2 (BioGRID) [PMID 30320934]; RYBP (IntAct) [PMID 34316702]; SCGB1C1 (BioGRID) [PMID 32296183]; SCGB1C2 (IntAct/BioGRID) [PMID 32296183]; SDC2 (IntAct/BioGRID) [PMID 32296183]; SEC61A2 (BioGRID) [PMID 33961781]; SEC61B (BioGRID) [PMID 34079125, 35271311]; SERPINA12 (IntAct/BioGRID) [PMID 28514442]; SF3A2 (IntAct/BioGRID) [PMID 32296183]; SFXN2 (BioGRID) [PMID 33961781]; SFXN3 (BioGRID) [PMID 33961781]; SGTB (IntAct/BioGRID) [PMID 32296183]; SHISAL1 (IntAct/BioGRID) [PMID 32296183]; SIGMAR1 (BioGRID) [PMID 33961781]; SLC15A3 (IntAct/BioGRID) [PMID 30833792]; SLC16A11 (IntAct) [PMID 28666119]; SLC1A1 (BioGRID) [PMID 33961781]; SLC25A19 (BioGRID) [PMID 33961781]; SLC25A4 (BioGRID) [PMID 33961781]; SLC25A40 (BioGRID) [PMID 33961781].
ASPH interacts with SLC30A9 (BioGRID) [PMID 33961781]; SLC35F2 (BioGRID) [PMID 33961781]; SLC37A4 (BioGRID) [PMID 33961781]; SLC51B (IntAct/BioGRID) [PMID 32296183]; SLC7A6OS (BioGRID) [PMID 28561026]; SMDT1 (IntAct/BioGRID) [PMID 28514442, 33961781]; SMIM11 (IntAct/BioGRID) [PMID 32296183]; SMIM19 (IntAct/BioGRID) [PMID 32296183]; SNRNP70 (BioGRID) [PMID 29802200]; SOD3 (IntAct/BioGRID) [PMID 32296183]; SOX2 (BioGRID) [PMID 34732716]; SPINK1 (IntAct/BioGRID) [PMID 32296183]; SQSTM1 (IntAct/BioGRID) [PMID 20562859]; SRPRA (BioGRID) [PMID 35271311]; STEAP3 (IntAct/BioGRID) [PMID 28514442, 33961781]; STX10 (BioGRID) [PMID 33961781]; STX12 (BioGRID) [PMID 33961781]; STX17 (BioGRID) [PMID 33961781]; STX18 (BioGRID) [PMID 33961781]; STX4 (IntAct/BioGRID) [PMID 28514442, 33961781]; STX6 (BioGRID) [PMID 33961781]; STX7 (BioGRID) [PMID 33961781]; STX8 (IntAct/BioGRID) [PMID 28514442, 33961781]; STXBP3 (IntAct/BioGRID) [PMID 28514442, 33961781]; SYNE3 (BioGRID) [PMID 34079125].
ASPH interacts with SYVN1 (BioGRID) [PMID 32614325]; TAFA5 (BioGRID) [PMID 33961781]; TAFAZZIN (BioGRID) [PMID 33961781]; TARDBP (BioGRID) [PMID 20020773]; TCTN1 (IntAct/BioGRID) [PMID 26638075]; TGFBR2 (BioGRID) [PMID 28443643]; TGOLN2 (BioGRID) [PMID 35696571]; TIMMDC1 (BioGRID) [PMID 33961781]; TM9SF4 (BioGRID) [PMID 33961781]; TMCO1 (BioGRID) [PMID 33961781]; TMED10 (BioGRID) [PMID 35271311]; TMEM106B (BioGRID) [PMID 33545068]; TMEM160 (IntAct/BioGRID) [PMID 28514442, 33961781]; TMEM167B (IntAct/BioGRID) [PMID 32296183]; TMEM192 (IntAct/BioGRID) [PMID 28514442, 33961781]; TMEM259 (BioGRID) [PMID 33961781]; TMX2 (IntAct/BioGRID) [PMID 32296183]; TNFRSF10B (IntAct/BioGRID) [PMID 32296183]; TP53 (BioGRID) [PMID 32807901]; TPP1 (BioGRID) [PMID 31536960]; TRDN (HPRD) [PMID 11069905]; TRIM25 (BioGRID) [PMID 29117863]; TRIM31 (BioGRID) [PMID 34650049]; TRIM67 (BioGRID) [PMID 36215168]; TUFM (IntAct/BioGRID) [PMID 31536960, 32296183].
ASPH interacts with TXNDC15 (IntAct/BioGRID) [PMID 32296183]; UFL1 (BioGRID) [PMID 32807901]; UGT2B11 (IntAct/BioGRID) [PMID 32296183]; UNC93B1 (IntAct/BioGRID) [PMID 30833792]; UQCRC1 (BioGRID) [PMID 31536960]; UQCRC2 (BioGRID) [PMID 31536960]; UQCRH (BioGRID) [PMID 31536960]; VAMP3 (BioGRID) [PMID 33961781]; VAMP7 (BioGRID) [PMID 33961781]; VAPA (BioGRID) [PMID 34079125, 35271311]; VAPB (BioGRID) [PMID 35271311]; VAV1 (IntAct/BioGRID) [PMID 31980649]; VCP (BioGRID) [PMID 31536960, 35562734]; VIRMA (BioGRID) [PMID 29507755]; VPS45 (BioGRID) [PMID 33961781]; VTI1A (BioGRID) [PMID 33961781]; VTI1B (IntAct/BioGRID) [PMID 28514442, 33961781]; WDR5 (BioGRID) [PMID 33022573]; WFDC12 (IntAct/BioGRID) [PMID 32296183]; WFDC5 (IntAct/BioGRID) [PMID 32296183]; WWP2 (BioGRID) [PMID 31048545]; ZC3H18 (BioGRID) [PMID 29298432]; ZDHHC5 (IntAct) [PMID 31402609]; ZG16 (IntAct/BioGRID) [PMID 32296183]; ZRANB1 (BioGRID) [PMID 35944360].